# neuron differentiation (GO:0030182)

Organism: Homo sapiens
Source: miEAA, GO Annotations indirect mature

microRNAs (1214):
hsa-miR-4768-5p, hsa-miR-199b-5p, hsa-miR-1207-5p, hsa-miR-423-3p, hsa-miR-4465, hsa-miR-6515-5p, hsa-miR-122b-3p, hsa-miR-3928-3p, hsa-miR-6504-3p, hsa-miR-6792-5p, hsa-miR-1295b-5p, hsa-miR-128-2-5p, hsa-miR-7845-5p, hsa-miR-33a-3p, hsa-miR-6895-3p, hsa-miR-1182, hsa-miR-548ak, hsa-miR-1248, hsa-miR-6804-5p, hsa-miR-1303, hsa-miR-6850-3p, hsa-miR-142-3p, hsa-miR-6775-5p, hsa-miR-33a-5p, hsa-miR-6865-5p,
hsa-miR-548t-5p, hsa-miR-595, hsa-miR-141-3p, hsa-miR-613, hsa-miR-5004-3p, hsa-miR-6816-3p, hsa-miR-3609, hsa-let-7c-5p, hsa-miR-548c-5p, hsa-miR-132-3p, hsa-miR-6808-3p, hsa-miR-3163, hsa-miR-4748, hsa-miR-29a-5p, hsa-miR-106b-5p, hsa-miR-3915, hsa-miR-589-3p, hsa-miR-548o-5p, hsa-miR-6761-5p, hsa-miR-550a-5p, hsa-miR-6852-5p, hsa-miR-4707-3p, hsa-miR-92b-3p, hsa-miR-1193, hsa-miR-675-5p,
hsa-miR-522-3p, hsa-miR-520h, hsa-miR-6742-5p, hsa-miR-221-3p, hsa-miR-4787-5p, hsa-miR-548ae-5p, hsa-miR-181d-5p, hsa-miR-4640-5p, hsa-miR-29c-3p, hsa-miR-4776-5p, hsa-miR-4258, hsa-miR-27a-3p, hsa-miR-1909-3p, hsa-miR-382-5p, hsa-miR-6133, hsa-miR-6867-3p, hsa-miR-548f-5p, hsa-miR-542-3p, hsa-miR-4632-3p, hsa-miR-628-3p, hsa-miR-1273h-5p, hsa-miR-8079, hsa-miR-4667-3p, hsa-miR-6884-5p, hsa-miR-196a-5p,
hsa-miR-6879-5p, hsa-miR-487b-5p, hsa-miR-1255b-2-3p, hsa-miR-19a-3p, hsa-miR-4762-3p, hsa-miR-1972, hsa-miR-4685-5p, hsa-miR-4520-2-3p, hsa-miR-211-3p, hsa-miR-6758-3p, hsa-miR-4472, hsa-miR-8073, hsa-miR-548as-3p, hsa-miR-4659a-3p, hsa-miR-8055, hsa-miR-4790-5p, hsa-miR-1260a, hsa-miR-3187-3p, hsa-miR-485-5p, hsa-miR-3160-5p, hsa-miR-548ax, hsa-miR-6785-5p, hsa-miR-6807-5p, hsa-miR-4470, hsa-miR-6780b-5p,
hsa-miR-873-5p, hsa-miR-4662a-3p, hsa-miR-548x-3p, hsa-miR-378a-5p, hsa-miR-5006-5p, hsa-miR-5581-3p, hsa-miR-20b-3p, hsa-miR-133a-5p, hsa-miR-4784, hsa-miR-4779, hsa-miR-6834-5p, hsa-miR-4753-3p, hsa-miR-323a-3p, hsa-miR-7109-5p, hsa-miR-548a-5p, hsa-miR-6842-5p, hsa-miR-6507-3p, hsa-miR-620, hsa-miR-1253, hsa-miR-93-5p, hsa-miR-101-3p, hsa-miR-494-3p, hsa-miR-501-5p, hsa-miR-548w, hsa-miR-4756-5p,
hsa-miR-7850-5p, hsa-miR-545-3p, hsa-miR-7106-5p, hsa-miR-30d-3p, hsa-miR-197-3p, hsa-miR-302c-5p, hsa-miR-519d-3p, hsa-miR-208a-5p, hsa-miR-6882-3p, hsa-miR-4672, hsa-miR-3175, hsa-miR-6871-5p, hsa-miR-532-5p, hsa-miR-5090, hsa-miR-6847-3p, hsa-miR-6872-5p, hsa-miR-6726-5p, hsa-miR-144-3p, hsa-miR-193b-3p, hsa-miR-4689, hsa-miR-6814-3p, hsa-miR-6798-5p, hsa-miR-2117, hsa-miR-4644, hsa-miR-30e-3p,
hsa-miR-4530, hsa-miR-24-2-5p, hsa-miR-671-5p, hsa-miR-5580-3p, hsa-miR-6718-5p, hsa-miR-1237-3p, hsa-miR-4313, hsa-miR-483-5p, hsa-miR-1537-3p, hsa-miR-4511, hsa-miR-548az-5p, hsa-miR-5692a, hsa-miR-6073, hsa-miR-7515, hsa-miR-4518, hsa-miR-3680-3p, hsa-miR-548ac, hsa-miR-4639-5p, hsa-miR-6502-3p, hsa-miR-3924, hsa-miR-5685, hsa-miR-15a-5p, hsa-miR-22-3p, hsa-miR-3187-5p, hsa-miR-6516-3p,
hsa-miR-6749-3p, hsa-miR-331-3p, hsa-miR-548aq-3p, hsa-let-7b-5p, hsa-miR-96-3p, hsa-miR-4745-3p, hsa-miR-578, hsa-miR-6795-5p, hsa-miR-6803-5p, hsa-miR-5591-3p, hsa-miR-3154, hsa-miR-558, hsa-miR-6835-5p, hsa-miR-361-3p, hsa-miR-548j-5p, hsa-miR-548am-5p, hsa-miR-3667-3p, hsa-miR-1227-3p, hsa-miR-3654, hsa-miR-4423-5p, hsa-miR-5692c, hsa-miR-548aj-5p, hsa-miR-6800-3p, hsa-miR-3689d, hsa-miR-6885-5p,
hsa-miR-4436b-5p, hsa-miR-6843-3p, hsa-miR-22-5p, hsa-miR-6763-5p, hsa-miR-4740-5p, hsa-miR-4680-3p, hsa-miR-6758-5p, hsa-miR-4525, hsa-miR-4691-5p, hsa-miR-221-5p, hsa-miR-30c-5p, hsa-miR-4478, hsa-miR-580-3p, hsa-miR-5583-3p, hsa-miR-362-3p, hsa-miR-4295, hsa-miR-6511a-5p, hsa-miR-4764-5p, hsa-miR-5011-3p, hsa-miR-527, hsa-miR-3194-5p, hsa-miR-20a-5p, hsa-miR-548as-5p, hsa-miR-363-3p, hsa-miR-4287,
hsa-miR-32-5p, hsa-miR-433-3p, hsa-let-7e-5p, hsa-let-7i-5p, hsa-miR-15b-5p, hsa-miR-548aj-3p, hsa-miR-6892-3p, hsa-miR-1-3p, hsa-miR-128-3p, hsa-miR-4703-5p, hsa-miR-939-3p, hsa-miR-223-5p, hsa-miR-432-3p, hsa-miR-6132, hsa-miR-1277-5p, hsa-miR-3148, hsa-miR-3619-3p, hsa-miR-4434, hsa-miR-8084, hsa-miR-2115-3p, hsa-miR-4698, hsa-miR-6811-5p, hsa-miR-1257, hsa-miR-381-3p, hsa-miR-3664-3p,
hsa-miR-3124-3p, hsa-miR-425-5p, hsa-miR-3160-3p, hsa-miR-6875-3p, hsa-miR-4504, hsa-miR-4490, hsa-miR-3151-5p, hsa-miR-3161, hsa-miR-888-5p, hsa-miR-203b-5p, hsa-miR-9-5p, hsa-miR-8085, hsa-miR-4285, hsa-miR-4656, hsa-miR-625-5p, hsa-miR-4715-3p, hsa-miR-802, hsa-miR-3689b-3p, hsa-miR-208b-5p, hsa-miR-6072, hsa-miR-6832-3p, hsa-miR-5003-3p, hsa-miR-5585-5p, hsa-miR-98-3p, hsa-miR-7110-5p,
hsa-miR-6849-5p, hsa-miR-934, hsa-miR-4662b, hsa-miR-431-3p, hsa-miR-6821-3p, hsa-miR-579-3p, hsa-miR-3616-3p, hsa-miR-5006-3p, hsa-miR-1252-5p, hsa-miR-7156-5p, hsa-miR-7851-3p, hsa-miR-31-5p, hsa-miR-3123, hsa-miR-6866-3p, hsa-miR-6895-5p, hsa-miR-5696, hsa-miR-155-3p, hsa-miR-6870-5p, hsa-miR-3929, hsa-miR-3174, hsa-miR-181b-5p, hsa-miR-6732-3p, hsa-miR-574-3p, hsa-let-7f-1-3p, hsa-miR-1245b-3p,
hsa-miR-3144-5p, hsa-miR-7703, hsa-miR-3134, hsa-miR-548s, hsa-miR-4722-3p, hsa-miR-6791-5p, hsa-miR-23a-5p, hsa-miR-4425, hsa-miR-3942-5p, hsa-miR-8062, hsa-miR-7114-5p, hsa-miR-6815-5p, hsa-miR-4728-5p, hsa-miR-544a, hsa-miR-6875-5p, hsa-miR-4325, hsa-miR-8072, hsa-miR-4488, hsa-miR-20b-5p, hsa-miR-6516-5p, hsa-miR-1185-5p, hsa-miR-5011-5p, hsa-miR-98-5p, hsa-miR-550a-3-5p, hsa-miR-125a-3p,
hsa-miR-450b-3p, hsa-miR-548k, hsa-miR-4433a-3p, hsa-miR-936, hsa-miR-26b-5p, hsa-miR-526b-3p, hsa-miR-3934-5p, hsa-miR-4315, hsa-miR-548n, hsa-miR-195-5p, hsa-miR-8485, hsa-miR-3119, hsa-miR-3121-3p, hsa-miR-6757-3p, hsa-miR-421, hsa-miR-6797-3p, hsa-miR-7856-5p, hsa-miR-1321, hsa-miR-548d-3p, hsa-miR-216b-5p, hsa-miR-6741-3p, hsa-miR-130a-5p, hsa-miR-4262, hsa-let-7c-3p, hsa-miR-10b-3p,
hsa-miR-449c-5p, hsa-miR-3201, hsa-miR-6755-5p, hsa-miR-296-3p, hsa-miR-192-3p, hsa-miR-3605-5p, hsa-miR-3681-3p, hsa-miR-548ae-3p, hsa-miR-6894-5p, hsa-miR-129-2-3p, hsa-miR-4796-3p, hsa-miR-301b-3p, hsa-miR-6753-5p, hsa-miR-6796-5p, hsa-miR-3184-3p, hsa-miR-6840-3p, hsa-miR-374b-3p, hsa-miR-4710, hsa-miR-455-3p, hsa-miR-6736-5p, hsa-miR-553, hsa-miR-448, hsa-miR-637, hsa-miR-3196, hsa-miR-624-5p,
hsa-miR-148b-3p, hsa-miR-122-3p, hsa-miR-4508, hsa-miR-4665-5p, hsa-miR-301a-5p, hsa-miR-3606-3p, hsa-miR-4649-5p, hsa-miR-18a-3p, hsa-miR-3141, hsa-miR-107, hsa-miR-6836-5p, hsa-miR-769-3p, hsa-miR-6069, hsa-miR-30c-1-3p, hsa-miR-5089-5p, hsa-miR-1224-5p, hsa-miR-365a-5p, hsa-miR-4781-5p, hsa-miR-7111-5p, hsa-miR-30e-5p, hsa-miR-4652-5p, hsa-miR-4441, hsa-miR-4433b-3p, hsa-miR-96-5p, hsa-miR-7107-3p,
hsa-miR-3126-5p, hsa-miR-539-5p, hsa-miR-25-3p, hsa-miR-6134, hsa-miR-6792-3p, hsa-miR-5698, hsa-miR-548t-3p, hsa-miR-3182, hsa-miR-7150, hsa-miR-5591-5p, hsa-miR-1301-3p, hsa-miR-23b-3p, hsa-miR-4736, hsa-miR-367-5p, hsa-miR-3147, hsa-miR-134-3p, hsa-miR-2909, hsa-miR-4259, hsa-miR-3529-3p, hsa-miR-6858-5p, hsa-miR-562, hsa-miR-6797-5p, hsa-miR-7113-5p, hsa-miR-4452, hsa-miR-656-3p,
hsa-miR-2114-5p, hsa-miR-6499-3p, hsa-miR-3918, hsa-miR-5587-5p, hsa-miR-3140-3p, hsa-miR-665, hsa-miR-5186, hsa-miR-4690-5p, hsa-miR-30a-5p, hsa-miR-6734-3p, hsa-miR-526b-5p, hsa-miR-100-3p, hsa-miR-4494, hsa-miR-548av-5p, hsa-miR-188-3p, hsa-miR-4438, hsa-miR-5093, hsa-miR-5010-5p, hsa-miR-2392, hsa-miR-4439, hsa-miR-4531, hsa-miR-4701-3p, hsa-miR-10b-5p, hsa-miR-139-3p, hsa-miR-6837-5p,
hsa-miR-4668-5p, hsa-miR-367-3p, hsa-miR-5684, hsa-miR-4428, hsa-miR-324-3p, hsa-miR-593-3p, hsa-miR-6130, hsa-miR-4684-3p, hsa-miR-497-5p, hsa-miR-4524a-5p, hsa-miR-4755-5p, hsa-miR-5189-3p, hsa-miR-6129, hsa-miR-185-5p, hsa-miR-7977, hsa-miR-634, hsa-miR-6733-5p, hsa-miR-548i, hsa-miR-326, hsa-miR-124-5p, hsa-miR-3130-3p, hsa-miR-5690, hsa-miR-2276-5p, hsa-miR-323b-5p, hsa-miR-3064-3p,
hsa-miR-4746-3p, hsa-miR-4447, hsa-miR-6887-5p, hsa-miR-154-3p, hsa-miR-30b-3p, hsa-miR-1236-3p, hsa-miR-1231, hsa-miR-6735-5p, hsa-miR-7844-5p, hsa-miR-140-5p, hsa-miR-507, hsa-miR-7-2-3p, hsa-miR-4764-3p, hsa-miR-545-5p, hsa-miR-4643, hsa-miR-493-3p, hsa-miR-6865-3p, hsa-miR-520g-3p, hsa-miR-199a-5p, hsa-miR-34b-3p, hsa-miR-3614-5p, hsa-miR-7107-5p, hsa-miR-6848-3p, hsa-miR-6729-5p, hsa-miR-661,
hsa-miR-5004-5p, hsa-miR-889-3p, hsa-miR-548aa, hsa-miR-518a-5p, hsa-miR-4671-3p, hsa-miR-301b-5p, hsa-miR-6809-3p, hsa-miR-519a-3p, hsa-miR-193a-3p, hsa-miR-378a-3p, hsa-miR-4264, hsa-miR-3185, hsa-miR-6086, hsa-miR-4435, hsa-miR-548aw, hsa-miR-6860, hsa-miR-4326, hsa-miR-27a-5p, hsa-miR-5694, hsa-miR-491-5p, hsa-miR-211-5p, hsa-let-7f-5p, hsa-miR-6501-5p, hsa-miR-4666b, hsa-miR-548ad-5p,
hsa-miR-1324, hsa-miR-146a-3p, hsa-miR-4291, hsa-miR-186-5p, hsa-miR-6855-3p, hsa-miR-4695-5p, hsa-miR-6501-3p, hsa-miR-4487, hsa-miR-1208, hsa-miR-6730-3p, hsa-miR-342-3p, hsa-miR-506-5p, hsa-miR-2116-3p, hsa-miR-6165, hsa-miR-4279, hsa-miR-503-5p, hsa-miR-7113-3p, hsa-miR-3691-5p, hsa-miR-548am-3p, hsa-miR-6751-5p, hsa-miR-6760-3p, hsa-miR-5196-5p, hsa-miR-3666, hsa-miR-515-5p, hsa-miR-424-5p,
hsa-miR-761, hsa-miR-624-3p, hsa-miR-4455, hsa-miR-548ar-5p, hsa-miR-4713-5p, hsa-miR-6851-5p, hsa-miR-16-1-3p, hsa-miR-4653-5p, hsa-miR-6715b-3p, hsa-miR-6805-5p, hsa-miR-130b-3p, hsa-miR-374a-5p, hsa-miR-6127, hsa-miR-152-3p, hsa-miR-5003-5p, hsa-miR-764, hsa-miR-940, hsa-miR-5187-5p, hsa-miR-942-5p, hsa-miR-6793-3p, hsa-miR-4797-5p, hsa-miR-548au-5p, hsa-miR-873-3p, hsa-miR-4775, hsa-miR-135a-5p,
hsa-miR-500a-3p, hsa-miR-582-5p, hsa-miR-1296-5p, hsa-miR-3689c, hsa-miR-6823-5p, hsa-miR-576-3p, hsa-miR-4516, hsa-miR-7156-3p, hsa-miR-3613-3p, hsa-miR-129-5p, hsa-miR-6070, hsa-miR-548j-3p, hsa-miR-548x-5p, hsa-miR-1976, hsa-miR-6857-3p, hsa-miR-4277, hsa-miR-5007-3p, hsa-miR-8089, hsa-miR-6818-5p, hsa-miR-548ao-5p, hsa-miR-3972, hsa-miR-23b-5p, hsa-miR-361-5p, hsa-let-7g-5p, hsa-miR-6845-3p,
hsa-miR-6740-3p, hsa-miR-3919, hsa-miR-17-5p, hsa-miR-33b-5p, hsa-miR-103a-3p, hsa-miR-34a-3p, hsa-miR-7108-5p, hsa-miR-7843-5p, hsa-miR-205-5p, hsa-miR-6780a-5p, hsa-miR-4481, hsa-miR-519b-3p, hsa-miR-128-1-5p, hsa-miR-603, hsa-miR-5009-5p, hsa-miR-376c-3p, hsa-miR-6507-5p, hsa-miR-516a-3p, hsa-miR-147a, hsa-miR-6750-3p, hsa-miR-423-5p, hsa-miR-612, hsa-miR-218-5p, hsa-miR-30b-5p, hsa-miR-1323,
hsa-miR-100-5p, hsa-miR-6826-3p, hsa-miR-3662, hsa-miR-141-5p, hsa-miR-6124, hsa-miR-6754-5p, hsa-miR-581, hsa-miR-548m, hsa-miR-3152-5p, hsa-miR-1827, hsa-miR-548e-5p, hsa-miR-3199, hsa-miR-6856-5p, hsa-miR-572, hsa-miR-4267, hsa-miR-4677-5p, hsa-miR-3910, hsa-miR-644a, hsa-miR-6817-3p, hsa-miR-599, hsa-miR-4768-3p, hsa-miR-3688-5p, hsa-miR-21-5p, hsa-miR-6827-5p, hsa-miR-3681-5p,
hsa-miR-6864-5p, hsa-miR-4724-5p, hsa-miR-548bb-5p, hsa-miR-133a-3p, hsa-miR-513a-5p, hsa-miR-449b-5p, hsa-miR-6728-3p, hsa-miR-4654, hsa-miR-3137, hsa-miR-215-5p, hsa-miR-5681a, hsa-miR-4453, hsa-miR-1285-3p, hsa-miR-5189-5p, hsa-miR-150-5p, hsa-miR-4328, hsa-miR-1275, hsa-miR-548l, hsa-miR-4697-5p, hsa-miR-584-3p, hsa-miR-510-5p, hsa-miR-4260, hsa-miR-26a-5p, hsa-miR-6081, hsa-miR-766-5p,
hsa-miR-3618, hsa-miR-4539, hsa-miR-4506, hsa-miR-4510, hsa-miR-199b-3p, hsa-miR-126-5p, hsa-miR-7109-3p, hsa-miR-198, hsa-miR-4538, hsa-miR-5192, hsa-miR-552-5p, hsa-miR-654-5p, hsa-miR-1266-5p, hsa-miR-513c-3p, hsa-miR-218-1-3p, hsa-miR-4474-3p, hsa-miR-3911, hsa-miR-6128, hsa-miR-145-3p, hsa-miR-548d-5p, hsa-miR-377-3p, hsa-miR-153-3p, hsa-miR-8052, hsa-miR-892c-5p, hsa-miR-3672,
hsa-miR-335-5p, hsa-miR-454-3p, hsa-miR-4747-5p, hsa-miR-138-5p, hsa-miR-6736-3p, hsa-miR-1255a, hsa-miR-3976, hsa-miR-4711-3p, hsa-miR-4268, hsa-miR-1246, hsa-miR-300, hsa-miR-365b-5p, hsa-miR-144-5p, hsa-miR-24-3p, hsa-miR-6849-3p, hsa-miR-4731-5p, hsa-miR-6511b-5p, hsa-miR-7154-3p, hsa-miR-548y, hsa-miR-5581-5p, hsa-miR-5700, hsa-miR-30c-2-3p, hsa-miR-377-5p, hsa-miR-7151-3p, hsa-miR-6876-5p,
hsa-miR-6727-5p, hsa-miR-183-3p, hsa-miR-192-5p, hsa-miR-125a-5p, hsa-miR-3714, hsa-miR-6816-5p, hsa-miR-1245a, hsa-miR-153-5p, hsa-miR-4271, hsa-miR-3125, hsa-miR-1912-3p, hsa-miR-16-5p, hsa-miR-18a-5p, hsa-miR-1179, hsa-miR-664a-3p, hsa-miR-6833-3p, hsa-miR-24-1-5p, hsa-miR-6077, hsa-miR-548ap-5p, hsa-miR-4749-3p, hsa-miR-4467, hsa-miR-5007-5p, hsa-miR-3127-5p, hsa-miR-1256, hsa-miR-6781-5p,
hsa-miR-8076, hsa-miR-4503, hsa-miR-615-3p, hsa-miR-4513, hsa-miR-655-5p, hsa-miR-139-5p, hsa-miR-224-3p, hsa-miR-759, hsa-miR-3685, hsa-miR-6739-5p, hsa-miR-3679-3p, hsa-miR-548aq-5p, hsa-miR-34c-5p, hsa-miR-200a-5p, hsa-miR-7-1-3p, hsa-miR-4735-3p, hsa-miR-525-5p, hsa-miR-4297, hsa-miR-498-5p, hsa-miR-548an, hsa-miR-497-3p, hsa-miR-125b-5p, hsa-miR-5586-3p, hsa-miR-543, hsa-miR-6873-3p,
hsa-miR-4426, hsa-miR-4789-3p, hsa-miR-1910-5p, hsa-miR-767-5p, hsa-miR-7110-3p, hsa-miR-199a-3p, hsa-miR-17-3p, hsa-miR-574-5p, hsa-miR-520a-5p, hsa-miR-27b-3p, hsa-miR-4791, hsa-miR-548ah-3p, hsa-miR-3156-3p, hsa-miR-4635, hsa-miR-6727-3p, hsa-miR-744-5p, hsa-miR-6764-5p, hsa-miR-3153, hsa-miR-1249-5p, hsa-miR-339-5p, hsa-miR-642a-5p, hsa-miR-4497, hsa-miR-1250-3p, hsa-miR-4685-3p, hsa-miR-552-3p,
hsa-miR-4450, hsa-miR-4646-5p, hsa-miR-513a-3p, hsa-miR-193a-5p, hsa-miR-3689a-3p, hsa-miR-1915-3p, hsa-miR-301a-3p, hsa-miR-935, hsa-miR-328-5p, hsa-miR-3619-5p, hsa-miR-559, hsa-miR-629-5p, hsa-miR-548ay-5p, hsa-miR-6770-5p, hsa-miR-29c-5p, hsa-miR-922, hsa-miR-6760-5p, hsa-miR-95-5p, hsa-miR-3650, hsa-miR-6873-5p, hsa-miR-551b-5p, hsa-miR-3180, hsa-miR-6500-3p, hsa-miR-6513-5p, hsa-miR-3184-5p,
hsa-miR-4802-5p, hsa-miR-148a-3p, hsa-miR-3129-5p, hsa-miR-891b, hsa-miR-4755-3p, hsa-miR-92a-1-5p, hsa-miR-6888-3p, hsa-miR-296-5p, hsa-miR-1269a, hsa-miR-2110, hsa-miR-214-3p, hsa-miR-4306, hsa-miR-6789-3p, hsa-miR-4701-5p, hsa-miR-376a-5p, hsa-miR-4529-5p, hsa-miR-6746-5p, hsa-miR-4533, hsa-miR-7111-3p, hsa-miR-6808-5p, hsa-miR-1470, hsa-miR-4793-3p, hsa-miR-6752-5p, hsa-miR-4751, hsa-miR-4477a,
hsa-miR-4739, hsa-miR-3191-3p, hsa-miR-1243, hsa-miR-3074-3p, hsa-miR-93-3p, hsa-miR-6883-5p, hsa-miR-4789-5p, hsa-miR-548o-3p, hsa-miR-6831-3p, hsa-miR-1304-3p, hsa-miR-4694-3p, hsa-miR-383-5p, hsa-miR-495-3p, hsa-miR-548bb-3p, hsa-miR-500b-3p, hsa-miR-34a-5p, hsa-miR-6728-5p, hsa-miR-4469, hsa-miR-586, hsa-miR-340-5p, hsa-miR-5680, hsa-miR-122-5p, hsa-miR-136-3p, hsa-miR-2467-3p, hsa-miR-1284,
hsa-miR-143-3p, hsa-miR-130a-3p, hsa-miR-374c-5p, hsa-miR-4723-3p, hsa-miR-3611, hsa-miR-6891-5p, hsa-miR-203b-3p, hsa-miR-196b-5p, hsa-miR-142-5p, hsa-miR-548h-5p, hsa-miR-1237-5p, hsa-miR-7847-3p, hsa-miR-4649-3p, hsa-miR-375-3p, hsa-miR-149-3p, hsa-miR-650, hsa-miR-7160-5p, hsa-miR-1272, hsa-miR-4721, hsa-miR-501-3p, hsa-miR-4486, hsa-miR-3658, hsa-miR-4722-5p, hsa-miR-6505-5p, hsa-miR-224-5p,
hsa-miR-6769b-3p, hsa-miR-6076, hsa-miR-466, hsa-miR-6788-5p, hsa-miR-874-3p, hsa-miR-330-3p, hsa-miR-4762-5p, hsa-miR-3615, hsa-miR-6780a-3p, hsa-miR-6840-5p, hsa-miR-3665, hsa-miR-1255b-5p, hsa-miR-4726-5p, hsa-miR-7853-5p, hsa-miR-920, hsa-miR-5590-3p, hsa-miR-760, hsa-miR-1234-3p, hsa-miR-541-3p, hsa-miR-1305, hsa-miR-4310, hsa-miR-3136-5p, hsa-miR-6867-5p, hsa-miR-548ah-5p, hsa-miR-4433a-5p,
hsa-miR-7-5p, hsa-miR-4515, hsa-miR-8054, hsa-miR-2116-5p, hsa-miR-222-5p, hsa-miR-188-5p, hsa-miR-4666a-3p, hsa-miR-206, hsa-miR-4270, hsa-miR-6882-5p, hsa-miR-6515-3p, hsa-miR-4767, hsa-miR-924, hsa-miR-4725-3p, hsa-miR-4632-5p, hsa-miR-4476, hsa-miR-378g, hsa-miR-7159-5p, hsa-miR-5572, hsa-miR-6773-3p, hsa-miR-1298-5p, hsa-miR-1296-3p, hsa-miR-4694-5p, hsa-miR-186-3p, hsa-miR-6790-3p,
hsa-miR-5197-5p, hsa-miR-181a-5p, hsa-miR-877-3p, hsa-miR-4723-5p, hsa-miR-487b-3p, hsa-miR-1247-3p, hsa-miR-1266-3p, hsa-miR-3065-5p, hsa-miR-10a-5p, hsa-miR-605-5p, hsa-miR-4433b-5p, hsa-miR-6799-5p, hsa-miR-4512, hsa-miR-885-5p, hsa-miR-6739-3p, hsa-miR-4756-3p, hsa-miR-30d-5p, hsa-miR-4797-3p, hsa-miR-3916, hsa-miR-133b, hsa-miR-550b-2-5p, hsa-miR-4670-3p, hsa-let-7b-3p, hsa-miR-653-3p, hsa-miR-3116,
hsa-miR-6747-3p, hsa-miR-1271-3p, hsa-miR-1262, hsa-miR-548ap-3p, hsa-miR-590-3p, hsa-miR-3679-5p, hsa-miR-3612, hsa-miR-4443, hsa-miR-338-3p, hsa-miR-216a-3p, hsa-miR-218-2-3p, hsa-miR-1260b, hsa-miR-371a-5p, hsa-miR-4261, hsa-miR-2355-5p, hsa-miR-5584-5p, hsa-miR-3150a-3p, hsa-miR-23a-3p, hsa-miR-1270, hsa-miR-6838-3p, hsa-miR-145-5p, hsa-miR-372-5p, hsa-miR-4667-5p, hsa-miR-664b-3p, hsa-miR-505-5p,
hsa-miR-627-3p, hsa-miR-5193, hsa-miR-1251-5p, hsa-miR-651-3p, hsa-miR-6885-3p, hsa-miR-151a-5p, hsa-miR-6721-5p, hsa-miR-369-3p, hsa-miR-1202, hsa-miR-3150b-3p, hsa-miR-137-3p, hsa-miR-92a-3p, hsa-miR-5588-3p, hsa-miR-6859-5p, hsa-miR-20a-3p, hsa-miR-502-3p, hsa-miR-6778-3p, hsa-miR-335-3p, hsa-miR-4330, hsa-miR-7153-3p, hsa-miR-6804-3p, hsa-miR-34b-5p, hsa-miR-4308, hsa-miR-4427, hsa-miR-548h-3p,
hsa-miR-3622b-5p, hsa-miR-1286, hsa-miR-6868-3p, hsa-miR-646, hsa-miR-6881-3p, hsa-miR-548g-5p, hsa-miR-505-3p, hsa-miR-200b-5p, hsa-miR-3937, hsa-miR-338-5p, hsa-miR-4769-5p, hsa-miR-484, hsa-miR-4733-5p, hsa-miR-4464, hsa-miR-6891-3p, hsa-miR-1228-3p, hsa-miR-6740-5p, hsa-miR-3941, hsa-miR-155-5p, hsa-miR-346, hsa-miR-4760-5p, hsa-miR-105-5p, hsa-miR-4790-3p, hsa-miR-124-3p, hsa-miR-3646,
hsa-miR-4745-5p, hsa-miR-4257, hsa-miR-487a-5p, hsa-miR-744-3p, hsa-miR-4529-3p, hsa-miR-1468-3p, hsa-miR-6083, hsa-let-7a-5p, hsa-miR-181c-5p, hsa-miR-409-3p, hsa-miR-4528, hsa-miR-7854-3p, hsa-miR-222-3p, hsa-miR-3942-3p, hsa-miR-615-5p, hsa-miR-4273, hsa-miR-5703, hsa-miR-548v, hsa-miR-4700-5p, hsa-miR-1224-3p, hsa-miR-548ab, hsa-miR-4763-3p, hsa-miR-410-3p, hsa-miR-329-3p, hsa-miR-370-5p,
hsa-miR-200b-3p, hsa-miR-203a-3p, hsa-miR-324-5p, hsa-miR-532-3p, hsa-miR-4292, hsa-miR-223-3p, hsa-miR-548z, hsa-miR-548c-3p, hsa-miR-1264, hsa-miR-7705, hsa-miR-190a-3p, hsa-miR-1288-3p, hsa-miR-8058, hsa-miR-4717-3p, hsa-miR-655-3p, hsa-miR-3960, hsa-miR-30a-3p, hsa-miR-3186-3p, hsa-miR-1297, hsa-miR-450b-5p, hsa-miR-6872-3p, hsa-miR-6722-3p, hsa-miR-3180-5p, hsa-miR-6886-5p, hsa-miR-320e,
hsa-miR-135b-5p, hsa-miR-320a-3p, hsa-miR-5582-3p, hsa-miR-6768-5p, hsa-miR-670-3p, hsa-miR-449a, hsa-miR-8066, hsa-miR-136-5p, hsa-miR-4300, hsa-miR-4690-3p, hsa-miR-7152-5p, hsa-miR-212-3p, hsa-miR-4786-5p, hsa-miR-129-1-3p, hsa-miR-149-5p, hsa-miR-4446-5p, hsa-miR-6853-5p, hsa-miR-663b, hsa-miR-6731-5p, hsa-let-7a-3p, hsa-miR-6870-3p, hsa-miR-6825-5p, hsa-miR-640, hsa-miR-1-5p, hsa-miR-4496,
hsa-miR-600, hsa-miR-8069, hsa-miR-4320, hsa-miR-519c-3p, hsa-miR-7157-5p, hsa-miR-557, hsa-miR-429, hsa-miR-1269b, hsa-miR-1910-3p, hsa-miR-659-5p, hsa-miR-486-3p, hsa-miR-4659b-3p, hsa-miR-4524b-5p, hsa-miR-215-3p, hsa-miR-200a-3p, hsa-miR-200c-3p, hsa-miR-939-5p, hsa-miR-591, hsa-miR-6783-5p, hsa-miR-4446-3p, hsa-miR-580-5p, hsa-miR-21-3p, hsa-miR-5688, hsa-miR-6715a-3p, hsa-miR-1538,
hsa-miR-4716-3p, hsa-miR-7978, hsa-miR-4302, hsa-miR-4774-3p, hsa-miR-5692b, hsa-miR-6810-5p, hsa-miR-374b-5p, hsa-miR-4778-3p, hsa-miR-8061, hsa-miR-3686, hsa-miR-6794-5p, hsa-miR-6753-3p, hsa-miR-7108-3p, hsa-miR-329-5p, hsa-miR-451b, hsa-miR-758-3p, hsa-miR-455-5p, hsa-miR-9500, hsa-miR-4743-3p, hsa-miR-3921, hsa-miR-3190-5p, hsa-miR-588, hsa-miR-6878-5p, hsa-miR-154-5p, hsa-miR-607,
hsa-miR-6864-3p, hsa-miR-6779-5p, hsa-miR-191-5p, hsa-miR-384, hsa-miR-6893-5p, hsa-miR-6880-5p, hsa-miR-1238-3p, hsa-miR-19b-3p, hsa-miR-499b-5p, hsa-miR-3180-3p, hsa-miR-888-3p, hsa-miR-548b-5p, hsa-miR-4693-3p, hsa-miR-6771-5p, hsa-miR-765, hsa-miR-3183, hsa-miR-1343-5p, hsa-miR-629-3p, hsa-miR-4266, hsa-miR-106a-5p, hsa-miR-550b-3p, hsa-miR-3120-5p, hsa-miR-4436b-3p, hsa-miR-4647, hsa-miR-130b-5p,
hsa-miR-4307, hsa-miR-499a-3p, hsa-miR-204-5p, hsa-miR-26a-1-3p, hsa-miR-3173-3p, hsa-miR-134-5p, hsa-miR-23c, hsa-miR-6510-5p, hsa-miR-5187-3p, hsa-miR-6838-5p, hsa-miR-1252-3p, hsa-miR-3926, hsa-miR-183-5p, hsa-miR-18b-5p
